Cardiolipin Biosynthesis
Homo sapiens, SMPDB, Enrichment Map gene sets

Identifier: SMP0020986

Genes (7):
- GPD1 (glycerol-3-phosphate dehydrogenase 1)
- PTPMT1 (protein tyrosine phosphatase mitochondrial 1)
- GPAM (glycerol-3-phosphate acyltransferase, mitochondrial)
- CRLS1 (cardiolipin synthase 1)
- PGS1 (phosphatidylglycerophosphate synthase 1)
- CDS2 (CDP-diacylglycerol synthase 2)
- AGPAT5 (1-acylglycerol-3-phosphate O-acyltransferase 5)
